Curated Gene Ontology annotations of one organism
Evidence codes: EXP inferred from experiment

extracellular region (cellular component, GO:0005576)
- P0DSM4 (M-poneritoxin-Na1b): located in, EXP PMID:34302796

Organism: Neoponera apicalis
